Organism: Mus musculus
Source: miEAA, GO Annotations indirect mature

microRNAs (8):
mmu-miR-1191a mmu-miR-149-5p mmu-miR-19b-3p mmu-miR-26a-5p mmu-miR-30e-5p mmu-miR-324-3p mmu-miR-34a-5p mmu-miR-490-5p

microRNA set: regulation of DNA damage checkpoint (GO:2000001)
